GO term: Schwann cell proliferation
Species: Danio rerio
Database: Gene Ontology annotations
Description: The multiplication or reproduction of Schwann cells, resulting in the expansion of their population. Schwann cells are a type of glial cell in the peripheral nervous system.
Identifier: GO:0014010
Parent terms: is a glial cell proliferation
Aspect: biological process
Evidence codes: IMP mutant phenotype

Genes annotated directly (1):
- gle1 (GLE1 RNA export mediator): acts upstream of or within, IMP PMID:26921650
